Organism: Arabidopsis thaliana
Source: Gene Ontology annotations
Aspect: molecular function
Evidence codes: IDA direct assay; IEA electronic annotation

Genes annotated directly (1):
- TH1 (thiamine biosynthesis protein): enables, IDA PMID:16666289; IEA

GO term: thiamine-phosphate diphosphorylase activity
Catalysis of the reaction: 4-amino-2-methyl-5-diphosphomethylpyrimidine + 4-methyl-5-(2-phosphoethyl)-thiazole + H+ = diphosphate + thiamine phosphate.
Identifier: GO:0004789
Synonyms: thiamin-phosphate diphosphorylase activity; thiamin-phosphate pyrophosphorylase activity; thiamine-phosphate pyrophosphorylase activity
Parent terms: is a transferase activity, transferring alkyl or aryl (other than methyl) groups
